Organism: Homo sapiens
Source: Harmonizome dataset GAD Gene-Disease Associations
Set type: disease
Association: gene-disease associations curated from genetic association studies
Measurement: genetic association by data aggregation from genome-wide association and other genetic association studies

Genes (7):
- CACNA1A (calcium voltage-gated channel subunit alpha1 A)
- COMT (catechol-O-methyltransferase)
- GABRE (gamma-aminobutyric acid type A receptor subunit epsilon)
- GABRQ (gamma-aminobutyric acid type A receptor subunit theta)
- HLA-DQB1 (major histocompatibility complex, class II, DQ beta 1)
- HLA-DRB1 (major histocompatibility complex, class II, DR beta 1)
- MTHFR (methylenetetrahydrofolate reductase)

Set: migraine with aura; migraine without aura
disease cluster belonging to disease group neurological (Genetic Association Database)
